Organism: Gallus gallus
Source: Gene Ontology annotations
Aspect: biological process
Evidence codes: IBA biological aspect of ancestor

Genes annotated directly (1):
- VAMP4 (vesicle associated membrane protein 4): involved in, IBA

Further genes annotated to more specific terms (8):
- ACSL3 (acyl-CoA synthetase long chain family member 3)
- ATP2C1 (ATPase secretory pathway Ca2+ transporting 1)
- CNST (consortin, connexin sorting protein)
- CSK (C-terminal Src kinase)
- LYPLA1 (lysophospholipase 1)
- LYPLAL1 (lysophospholipase like 1)
- PKDCCA (protein kinase domain containing, cytoplasmic A)
- RACK1 (receptor for activated C kinase 1)

GO term: regulation of Golgi to plasma membrane protein transport
Any process that modulates the frequency, rate or extent of the transport of proteins from the Golgi to the plasma membrane.
Identifier: GO:0042996
Parent terms: is a regulation of protein transport; is a regulation of vesicle-mediated transport; is a regulation of protein localization to plasma membrane
Regulates: regulates Golgi to plasma membrane protein transport
Child terms with annotated genes: negative regulation of Golgi to plasma membrane protein transport (4); positive regulation of Golgi to plasma membrane protein transport (4)
